ATR
Homo sapiens, Harmonizome dataset Pathway Commons Protein-Protein Interactions

ATR serine/threonine kinase. The protein encoded by this gene belongs the PI3/PI4-kinase family, and is most closely related to ATM, a protein kinase encoded by the gene mutated in ataxia telangiectasia. This protein and ATM share similarity with Schizosaccharomyces pombe rad3, a cell cycle checkpoint gene required for cell cycle arrest and DNA damage repair in response to DNA damage. This kinase has been shown to phosphorylate checkpoint kinase CHK1, checkpoint proteins RAD17, and RAD9, as well as tumor suppressor protein BRCA1. Mutations of this gene are associated with Seckel syndrome. An alternatively spliced transcript variant of this gene has been reported, however, its full length nature is not known. Transcript variants utilizing alternative polyA sites exist. [provided by RefSeq, Jul 2008] (NCBI Entrez Gene Database, 545)

Link: http://www.ncbi.nlm.nih.gov/gene/545
Set type: interacting protein
Association: protein-protein associations from low-throughput or high-throughput protein-protein interaction data
Measurement: association by data aggregation

Genes (1369):
RING1, POLE, EEFSEC, FLII, COPE, CPSF3, CLPB, SDF4, SEPTIN2, KLC4, SNX17, ATP6V0C, TOPBP1, RAD51D, CDK1, STK16, DHX8, COPS5, PCTP, IPO9, IST1, PCBP2, LRRC40, TAF9, GNA11,
MDM2, ARAF, KLC2, FANCL, SF3B3, PSMC3, NAAA, ATM, EIF4B, SYNCRIP, CCNT1, RAD18, ACIN1, DIDO1, MCM10, ATRIP, INTS13, CDC42BPB, SNIP1, CKAP4, TUBB3, FANCE, TOMM70, ABR, WEE1,
DPF2, SRSF6, CCT4, SNAPIN, CKAP5, VTA1, BNIP1, USO1, TBC1D4, RPL36, SCAMP1, SMC4, TUBB1, GBA1, SNX8, SNX4, SFN, HSPA4, RAB11A, MAP2K7, CSTF1, UCHL5, TNPO1, ACSL1, UNC93B1,
PTGES2, SCFD1, PWP1, PRKAB1, RPS19, HLA-C, SP1, TUBB2A, NONO, PPM1A, SYMPK, CCNB1, MTOR, ZSCAN5A, SNX15, FIG4, MAPK13, AGK, NUP205, ANXA2, HBS1L, NSUN5, COPS3, NCSTN, AURKA,
G3BP2, SMARCA2, SMC1B, MED29, RAP1A, RHOT1, SOCS1, TMED1, NSDHL, DOCK1, MED13, SPTBN1, PDS5A, EHD1, NOMO1, RAB3GAP2, HECTD1, PIK3C2A, PSMC6, PPM1B, PAK1, SEC61B, MED25, CCNA2, PIK3R4,
ORC2, BLOC1S4, PGRMC2, EXPH5, TTI2, PDK3, ATRX, SDC3, INTS12, SF3B1, MAPK8, AURKB, UBE3C, GPS1, NUCLEOLIN, ZRANB2, PSMD11, CSNK1G2, DDX1, MCM3, GNA14, EXOC2, TUBA1C, RAB9A, COG4,
VPS26A, POLR1E, PRKAA1, AP3M1, ACTB, ERBB3, MVP, DGKQ, H2BC11, TRAPPC3, EPPK1, EPHB2, TAF12, RFC4, DCTN2, EGFR, CAND1, RIN1, WIZ, EIF2S2, RHOA, SNRNP200, DCLRE1C, ARR3, TUBGCP2,
PHKG2, HSP90AA1, H2BC12, LYN, EXOC5, POLD1, PTBP1, GATAD2A, MED17, FERMT1, CSNK1E, RBBP8, USP48, ARL8B, FASN, GPRC5A, BRD8, ACTA1, HNRNPU, ELMO3, DHRS7, RHOG, NUP93, RBM15, EPHB3,
CLPX, WASHC5, RPL22, STXBP2, LRPPRC, ARHGEF26, STX4, GOLPH3L, DTL, TRUB1, PKN2, RAE1, XPOT, GATAD2B, ANXA7, PTOV1, CALD1, EIF3L, PSMD3, CLCC1, NAGLU, RANGAP1, ZWILCH, SCFD2, LIN7C,
PLEK2, TIMM50, CDIPT, RAB1B, ACSL3, PRKCG, METTL13, PACSIN2, AP3S1, ACAP2, KIFBP, SIGMAR1, ACSF2, FANCD2, PDLIM7, BRCA1, MYL12B, EPHB4, GTF2I, SNX12, EPB41L5, APLP1, LAMTOR3, THRAP3, FANCA,
ERGIC1, HNRNPA2B1, SEC22B, KIF26A, TYK2, RAB35, GTF3C3, HIP1R, ABCF1, PIK3CA, STK39, TAP2, PSMC2, NR2C2, SNTB2, GSPT1, GOSR1, UBE2T, YTHDC2, LRBA, SYCP3, BUB1, ATP2A2, HAX1, CDC16,
MTA1, NFIC, PGAM5, SRP19, CNOT2, PKP3, WDFY3, STX5, SMN2, ALYREF, RPL13, RNF2, RAD51C, KPNA2, PPP2R1B, KIF21A, POLR2A, SHD, VPS29, RPS6KA4, CAPRIN1, CLTC, HSPD1, SRSF3, CDKN2A,
PSAP, SNF8, ATP5PO, MED15, SRC, TIAL1, USP9X, RPS6KA5, HCK, RPL7A, CAMK2A, RALY, PAK4, HNRNPA1, PSMC4, CSNK1A1L, SMARCC1, SNW1, DEPDC7, PNN, TUBB4B, MAP2K2, DOCK5, AP2A1, RAB5A,
H2BC7, TP73, USP39, CHD3, RAB5C, STAG1, MCM5, CAMK2G, EIF4A3, TBK1, NUDC, GTF3C4, DDX5, SH3GLB1, VPS45, SEC23B, MOB1B, PTK6, ATP6V1C2, SH2D3A, SEPTIN11, IGF2BP2, XPO4, BAZ1A, MSH6,
UBC, SH3GL2, ORC3, PAXIP1, CHD4, UBE2M, BLOC1S2, ESYT1, ARFGEF2, ARAP3, STEAP3, PPP2R2A, JAK1, WLS, CANX, NRAS, RIF1, RAC1, BLM, ERBIN, BTAF1, RPA2, STAT5A, KMT2A, RCOR1,
HOOK2, ARF6, COMT, CLPTM1, ETF1, GSK3A, TRAPPC4, SNRPB2, TUBA3E, SRSF11, GADD45GIP1, MED16, PYCR2, SNX13, SMARCB1, SNX27, SRRM2, HELLS, CDC27, NEK9, NEDD1, EXOSC10, HSPA12A, SND1, ARF4,
CDK5, SMARCC2, NCAPG, HNRNPM, SCCPDH, CIP2A, SUPV3L1, PSMD2, SMAD2, RMND1, VCP, FUS, ILK, PRPF8, GPAT4, H2BC1, KIF2C, GNAQ, TNFAIP8, PHLDA3, CDC23, DDX39A, CALR, VAPA, RIOK1,
LEMD3, CDK12, E4F1, EPS8L2, FYTTD1, RANBP9, IRS1, SNX5, DDX23, DGKG, EXOSC6, MON2, GNPAT, NLK, OSBPL11, MED4, TAGLN2, PICALM, SUN2, RPN1, AP2M1, HSPA5, SPTAN1, PRPF6, BRCA2,
RBMX, SPC25, XPO6, CDC7, RDH11, COG3, SNX7, TARDBP, H4C6, AGPS, TRAPPC5, IK, MCM7, POGZ, CSNK1A1, TGFBRAP1, DDB1, DHX9, DNM1, POLR2E, LMAN2, KLC1, H2BC5, MAPKAPK2, TBC1D10B,
DDX42, HDLBP, TBC1D1, AP3D1, TCP1, ATP2B4, H2AC21, HSPA9, SNX1, SEH1L, WDR77, ATP6V1A, BCAS2, MOSPD2, MAD2L1, H3-3A, ACSL4, SH3GLB2, SNRPD1, EWSR1, HDAC1, EP300, PIKFYVE, NCLN, STX17,
FYN, DDX19B, DYNC1LI2, KDM1A, RAD1, PDZD8, CTTN, RAB14, LIMS1, AFG2B, RPL8, PRKCD, CERS1, SELENBP1, NUP153, CSN2, CCT8, RBM17, PSMC5, SRP72, CDK19, MED14, IPO8, CCT2, H1-2,
COPB1, EIF5B, DDX46, RUVBL1, TOR1AIP1, BCLAF1, MRE11, COPG1, YKT6, FAF2, PTS, RPS6KA1, OSBPL3, DHCR7, MAGED2, EXOC8, TAOK3, UBA5, XPO5, EXOC4, SLK, HAUS1, OSBPL8, CYB5R3, RPS14,
RPS6KA3, SFT2D2, CDC42BPG, FANCC, GOLGA2, BCL7C, VPS25, VAT1, RANBP1, NF2, INTS1, LSG1, TM9SF4, HNRNPA0, LRRC47, VASP, TRIP13, SEPTIN7, EPHX1, TUBG1, CCDC82, LIMA1, GSDME, TTC19, RACGAP1,
SIAH1, IPO7, YWHAG, HAUS3, RAB1A, CAPZA1, TUBA3C, RBM4, HSPA1B, RAB13, SNRNP70, ULK3, CIB1, KNTC1, RAB43, HDAC2, TMED9, TUT1, APPL2, SCARB2, CSNK1G1, B3GNT1, NUP155, TP63, RHEB,
SRSF2, PDS5B, NDUFS3, TRAP1, NCAPD2, HELQ, CDC5L, NELFCD, MBD3, UNC45A, CAPG, RAB2A, SCAMP3, PTPN9, NCOA2, RTN4, FDFT1, AUP1, STAM, LRP4, VRK1, COPS6, PRMT5, SNX3, HNRNPA3,
CAB39, GCN1, TSG101, YBX1, EPHB1, ACTR2, EIF3E, ERGIC2, RPS6KA6, NLRX1, UPF2, TUBA1B, DNM2, PDCD6IP, KPNB1, SMAD4, MAP1S, IPO5, CSNK1G3, SMARCAD1, CLP1, PLK1, HNRNPD, FLT1, COPB2,
PRPF19, CLASP2, FNBP1L, MTA2, NELFB, ROCK1, AP3B1, VPS11, TAOK1, FAAP100, CDK2, COPG2, CHD8, PFKFB3, URGCP, XRCC5, STT3B, GTPBP1, SMC3, AIFM1, PLEKHF2, TRAFD1, ORC5, EEF1E1, BIN1,
STAG2, MDM4, CHTF18, BABAM1, RAB8A, PA2G4, CDKN2C, LUC7L2, CPSF7, POLR1C, CSNK2A2, XPO7, YME1L1, CDC73, GTPBP4, MED9, CAD, YWHAQ, MED12, NDC80, SNAP29, RALB, DNAJB12, CALM1, CDK7,
FGD3, PPP6C, ERLIN2, DNAJC13, UBE2N, CCT5, CCNB2, COG5, DAXX, CAMK2B, TEC, ACTR1A, PTP4A1, XRN2, EIF3G, SYK, SYCP2, BCAP31, TMX1, DHRS7B, PARVA, ANXA6, WASHC4, RB1, ADRM1,
EIF4A1, WRNIP1, SRP68, MYH1, PPP2R1A, RDH13, ATP5F1C, RPS6KB2, H2BC15, ARFGEF1, TSC1, TPM4, PML, PRKAG1, MARCKSL1, PTK2, VPS51, HNRNPF, MDC1, H2BC14, NCAPH, POLR2B, H3-4, RUVBL2, NF1,
E2F1, PLIN3, POLN, BRIX1, TRIM28, UPF1, PMS1, HTT, RFC5, RTCB, ABI1, HSP90B1, MAP1B, OLA1, FAAP24, H2BC26, BZW1, SRPRB, BARD1, DDX3X, SEC31B, DCLK3, RGS3, GM2A, CASK,
CAMKK2, PRKDC, STAT3, PIK3R1, SF3B4, SACM1L, EBNA1BP2, BZW2, PCF11, SAG, U2AF2, MYO6, CLCN7, MORF4L2, PPT1, YBX3, RHOT2, CEP164, SYNJ2BP, MOGS, VPS37B, LDLRAP1, HUWE1, HSPB1, LETM1,
VPS33A, PSMD13, ARHGEF1, SRSF1, RPS3A, YWHAB, PTPN1, DHX15, KMT2D, HIRA, NEU1, EIF3I, FANCI, FHOD1, LIG4, SKP1, SNX2, SCAMP4, YWHAH, STT3A, LRRC59, MTDH, ARRB1, STX3, VPS52,
GOSR2, GEMIN4, KPNA1, NUP210, SUGP2, VPS28, SLC3A2, TBC1D9B, ESYT2, EHD4, TTI1, EEF1A1, MATR3, ARL15, RAB21, SUCLA2, SCYL2, AATF, STK38, RBBP7, CHD1L, XRCC6, SFPQ, VPS36, LRP1B,
POLR1A, PABPN1, HADHA, GLUD1, DIAPH3, BAIAP2, PITPNM1, CISD2, AP1S1, RAB18, PGRMC1, ATP6V1E1, CINP, KIF4A, ARID1A, ARL6IP1, DNAJA2, PSMD12, AFG2A, PARP4, PARVB, HNRNPC, TFRC, TUBA4A, CLTA,
CHEK2, CAMK2D, ZFPL1, WDR33, CHERP, NCOR2, KIF27, RAB7A, NOP58, DPM1, RPS18, SEL1L, SPTLC1, HNRNPK, ARF5, SMARCE1, ECSIT, KIF11, BUB3, VPS35, WDFY1, SMARCD1, RAP2B, WASH2P, ARHGEF10L,
ABL2, RPLP0, BUB1B, TAP1, NSF, SETX, INSR, CPLX1, RINT1, IRF9, PHGDH, SF3B2, RABL2A, MLKL, ATAD3B, HSP90AB1, ATP5F1B, FLNA, NIPBL, TRIP12, HEATR1, LMNA, PBRM1, DYNC1LI1, ATP6V1D,
RFC3, ABCF3, GTF3C1, ARL5A, FGD4, ATAD3A, CDC45, TBL1XR1, ZNF326, LPCAT1, ARCN1, SMC2, RRAS2, YIF1A, DDX21, EIF3H, MAP3K11, PSEN1, SLC7A5, PLRG1, FANCB, RPL14, APBB1IP, GULP1, SLC30A9,
H2BC3, CPSF2, MAP2K3, RIPK2, STX12, TNK1, SNUPN, MCPH1, ARHGAP17, NOP10, RAD21, USE1, HNRNPH1, DGKZ, CDK4, MAP2K4, PCYOX1, STAT5B, PITPNA, PSMC1, TUFM, RALA, RAB11FIP5, ACTL6A, XRCC2,
EPHA2, SRRM1, PICK1, RAD9A, TWF1, GDPD1, ACTBL2, CSK, RPL12, PHF14, DUSP3, ZW10, MAD1L1, PELP1, DGKE, SMG1, HNRNPR, TXLNA, SART1, MVB12A, ADNP, SRP54, CCNE1, WDR5, NR2F6,
AP2B1, GOLPH3, MAPK1, UIMC1, MCM8, SCO2, ANLN, DCAF1, GAPVD1, ZNF638, GTF3C2, VIM, MAP4K2, TMPO, SEC31A, HACD3, MAPK14, STAT1, RAI14, CSE1L, STX7, HLTF, VAC14, HSD17B12, DDX39B,
U2AF1, TBCD, ORC6, DYNC1H1, PHLDA2, OSBP, VPS16, IGF1R, NEK6, GOLIM4, CSTF3, WRN, FEN1, CDK3, KIF5B, CYP51A1, DKC1, DDX41, H2BC9, RFC2, RAB5B, NKIRAS2, SEC61A1, DNM1L, GBF1,
PTCH2, IKBKG, H2BC21, ANXA9, DMAP1, H2BC17, ARHGAP1, DYNC1I2, DYNLRB1, CUX1, ORC4, EPHA5, MCM4, RAB6A, SHROOM3, PRKAR2A, RBX1, SH3BP1, RHOF, DOP1B, FANCG, HM13, ENAH, TCOF1, UBL4A,
LAMP1, FGR, PUF60, DIAPH1, RBM45, EXOC1, CDKN2AIP, GSN, CREB1, EXOC7, RPS17, TMEM161A, SMC1A, YWHAZ, VPS33B, HIP1, P4HB, SEPTIN9, FANCF, ANAPC7, LMBR1, STARD7, AHNAK, CHMP6, AP1B1,
KDR, PTPN6, SMCHD1, MPRIP, STOML2, EEF1A2, VAPB, SNAP23, ATP5F1A, HGS, CLN5, PRKCA, RAB4A, LAMP2, ANKFY1, DNAJB1, GOLT1B, NPM1, NIPSNAP1, ATP6V1B2, SCAMP2, ORC1, TOX4, ROCK2, YY1,
SNRPD3, CLK2, HNRNPAB, SCYL1, YWHAE, SF3A3, ATP1A1, H2AX, BLOC1S1, MSH2, VPS39, DTNBP1, ANAPC1, DDOST, REC8, SEPTIN10, STAT6, COPZ1, TBC1D15, PTK2B, EIF4G2, PLEC, ARRB2, H2BC13, SNX9,
NOLC1, IQGAP1, RBM14, ARHGAP18, RPS25, SMARCA5, TJP2, RUFY1, DDX17, MTX1, CDC6, NR2F2, RAP1GDS1, NBN, XPO1, CHD7, TBC1D17, MAP3K2, MED23, MED27, ERBB4, SEPTIN8, PMF1, ARHGEF2, XPC,
RPL19, GOLGA7, RPL23A, CNOT1, EXOC3, EMD, MED20, RANBP2, RAD23B, FIP1L1, NAPG, MED8, MYH9, SPTLC2, PLK4, BID, ATP6V1H, TTK, NDUFS2, CPSF1, SQSTM1, ETV6, RIC8A, MED24, HOOK1,
UBE2Q1, CSNK1D, RPS3, EPB41L2, SF3A1, TIMELESS, SNX14, APMAP, RRAS, KTI12, WDR18, ARL2, RPA1, DHRS2, CDK9, MED13L, GALC, CHP1, CDC42, EIF2S3, ILF3, HSPA8, MYO15B, PKM, SUGT1,
SLC25A5, SGK3, RBBP5, DDX20, POLR1G, RSU1, PDCD4, OXSR1, LRWD1, GSK3B, CCT7, TUBGCP3, MLH1, CLSPN, DSP, NUF2, KLHDC2, KHDRBS1, CNGA3, DBF4, HTATSF1, CDC42SE2, POTEKP, VPS18, PPP1CA,
DRG1, RPAP3, CTSA, GINS2, ATG3, U2SURP, SGK1, NCOR1, CPNE3, ATMIN, EXOC6, STAG3, NACC1, DNAJA1, CTNNA1, GDI2, RAD51B, RPL3, RAB25, PABPC1, NIBAN2, MCM6, ATP1B3, API5, RBM10,
CHEK1, HUS1, GOPC, AP2A2, CCT6A, INTS3, UBB, SNX6, PLA2G4A, ELAVL1, ARFRP1, THOC2, RPA3, MDN1, FARSA, ARAP1, DOCK2, CPA1, NUP37, ARHGAP8, AQR, ITPK1, PURA, WAPL, CCNC,
MORF4L1, CPSF4, ATP5PB, MCM2, UBA52, SNRNP40, PLEKHA1, FAR1, ABL1, TRRAP, H2BC12L, HES1, TM9SF1, RPL31, PFKM, RAD17, RAD50, PUM2, GRTP1, TELO2, FUBP1, RPL4, TUBB, REPS1, XPA,
EFTUD2, POLH, SLC25A3, CDK11A, MYOF, RAB20, BLK, THOC1, DDX19A, PFKP, DCTN1, YES1, FES, MAPK15, TP53, MELK, COPA, SHOC2, SRSF7, DYNLL1, PRPF40A, RBM39, LANCL1, FER, VAMP3,
CUL1, AFG3L2, CCT3, STXBP3, MAPK3, MED26, SRSF5, HLA-B, STX18, SPAG5, TLN1, PSMD1, NAPA, ALDH3A2, ILF2, EPHA7, AKAP8L, EIF2S1, SEC61G
